BEND7 (Homo sapiens): relations recorded in curated interaction databases

BEND7 interacts with ADARB1 (BioGRID) [PMID 33961781]; ANP32B (IntAct/BioGRID) [PMID 32296183]; BANF2 (IntAct/BioGRID) [PMID 32296183]; BYSL (IntAct/BioGRID) [PMID 25416956, 32296183]; C14orf119 (IntAct/BioGRID) [PMID 32296183]; C1QBP (IntAct/BioGRID) [PMID 26186194, 28514442, 33961781]; CDC37 (IntAct/BioGRID) [PMID 32296183]; CDCA7L (IntAct/BioGRID) [PMID 25416956]; CEP44 (IntAct/BioGRID) [PMID 25416956]; CHD2 (IntAct/BioGRID) [PMID 25416956]; CHD3 (BioGRID) [PMID 28977666]; CIB3 (IntAct/BioGRID) [PMID 25416956]; CSNK2A1 (IntAct/BioGRID) [PMID 32296183]; DDX6 (IntAct/BioGRID) [PMID 25416956]; DGCR8 (IntAct/BioGRID) [PMID 28514442]; DVL2 (IntAct/BioGRID) [PMID 27107012, 34299191]; DVL3 (IntAct/BioGRID) [PMID 32296183]; EAF1 (IntAct/BioGRID) [PMID 21516116, 25416956]; EAF2 (IntAct/BioGRID) [PMID 21516116, 25416956, 27107012]; EIF1AD (IntAct/BioGRID) [PMID 21516116, 25416956, 31515488, 32296183]; EMD (IntAct/BioGRID/HPRD) [PMID 16189514, 25416956, 25910212, 32296183]; FAM124A (IntAct/BioGRID) [PMID 21516116]; FAM133A (IntAct/BioGRID) [PMID 25416956]; GADD45G (IntAct/BioGRID) [PMID 32296183]; GEMIN2 (IntAct/BioGRID) [PMID 32296183].
BEND7 interacts with GTPBP3 (IntAct/BioGRID) [PMID 32296183]; GYS1 (IntAct/BioGRID) [PMID 32296183]; HMBOX1 (IntAct/BioGRID) [PMID 32296183]; HSF2BP (IntAct/BioGRID) [PMID 32296183]; KANK2 (IntAct/BioGRID) [PMID 32296183]; KPNA1 (BioGRID) [PMID 33961781]; L3MBTL2 (IntAct/BioGRID) [PMID 26871637, 32296183]; LMO3 (IntAct/BioGRID) [PMID 27107012, 32296183]; LNX1 (IntAct/BioGRID) [PMID 32296183]; LRP4 (IntAct/BioGRID) [PMID 26186194, 28514442, 33961781]; LYAR (IntAct/BioGRID) [PMID 21516116, 25416956, 31515488]; MAGOHB (IntAct/BioGRID) [PMID 32296183]; MBD2 (IntAct/BioGRID) [PMID 21653829]; MBD3L1 (IntAct/BioGRID) [PMID 26186194, 28514442, 33961781]; MFAP1 (IntAct/BioGRID) [PMID 25416956, 32296183]; MLX (IntAct/BioGRID) [PMID 32296183]; MORF4L1 (IntAct/BioGRID) [PMID 25416956]; MORF4L2 (IntAct/BioGRID) [PMID 25416956]; MYO15B (BioGRID) [PMID 21516116]; NAP1L3 (IntAct/BioGRID) [PMID 21516116]; NEK6 (IntAct/BioGRID) [PMID 32296183]; NIF3L1 (IntAct/BioGRID) [PMID 16189514, 19060904]; NKAPD1 (IntAct/BioGRID) [PMID 25416956, 32296183]; NOL12 (IntAct/BioGRID) [PMID 32296183]; NUTF2 (IntAct/BioGRID) [PMID 32296183].
BEND7 interacts with OGT (BioGRID) [PMID 32994395]; OSGIN1 (IntAct/BioGRID) [PMID 32296183]; PBLD (IntAct/BioGRID) [PMID 32296183]; PGRMC2 (HPRD) [PMID 16189514]; PIM1 (IntAct/BioGRID) [PMID 25416956]; PLEKHF2 (IntAct/BioGRID) [PMID 19060904]; POLR3GL (IntAct/BioGRID) [PMID 32296183]; PPIG (IntAct/BioGRID) [PMID 25416956]; PPP1R37 (IntAct/BioGRID) [PMID 16189514, 32296183]; PRKRA (BioGRID) [PMID 33961781]; PRMT3 (IntAct/BioGRID) [PMID 32296183]; PRPF40A (IntAct/BioGRID) [PMID 32296183]; PSMB1 (IntAct/BioGRID) [PMID 32296183]; PSMF1 (IntAct/BioGRID/HPRD) [PMID 16189514, 19060904]; RAB29 (IntAct/BioGRID) [PMID 25416956]; RBBP4 (IntAct/BioGRID) [PMID 27705803, 33961781]; RBM10 (IntAct/BioGRID) [PMID 32296183]; RIPPLY1 (IntAct/BioGRID) [PMID 32296183]; RPL13 (BioGRID) [PMID 33961781]; RPL22 (IntAct/BioGRID) [PMID 32296183]; RPL36 (BioGRID) [PMID 33961781]; RPL4 (BioGRID) [PMID 33961781]; RPS3 (BioGRID) [PMID 33961781]; SCNM1 (IntAct/BioGRID) [PMID 32296183]; SDCBP (IntAct/BioGRID) [PMID 32296183].
BEND7 interacts with SDCBP2 (IntAct/BioGRID/HPRD) [PMID 16189514]; SMARCA2 (IntAct/BioGRID) [PMID 25416956, 25910212]; SPANXN2 (IntAct/BioGRID) [PMID 32296183]; SRSF5 (BioGRID) [PMID 33961781]; THAP1 (IntAct/BioGRID) [PMID 32296183]; TLK1 (IntAct/BioGRID) [PMID 32296183]; TNIP2 (BioGRID) [PMID 27609421]; TNPO2 (IntAct/BioGRID) [PMID 32296183]; TRIM26 (IntAct/BioGRID) [PMID 32296183]; TRIM27 (BioGRID) [PMID 26186194]; U2AF2 (IntAct/BioGRID/HPRD) [PMID 16189514]; UBL5 (IntAct/BioGRID) [PMID 32296183]; USP20 (IntAct/BioGRID) [PMID 25416956, 32296183]; VCX2 (BioGRID) [PMID 32296183]; WHRN (IntAct/BioGRID) [PMID 32296183]; ZBTB47 (BioGRID) [PMID 33961781]; ZCCHC10 (IntAct/BioGRID) [PMID 25416956]; ZNF219 (IntAct/BioGRID) [PMID 26186194, 28514442]; ZNF622 (IntAct/BioGRID) [PMID 32296183].